Set: peripheral nervous system neuron axonogenesis (GO:0048936)
Species: Danio rerio
Database: FishEnrichr library GO Biological Process 2018
Set type: genes annotated to a Gene Ontology biological process

Genes (11):
- dpysl3 (dihydropyrimidinase like 3)
- her4.1 (hairy-related 4, tandem duplicate 1)
- isl1a (ISL LIM homeobox 1a)
- notch1a (notch receptor 1a)
- notch1b (notch receptor 1b)
- notch3 (notch receptor 3)
- rtn4a (reticulon 4a)
- rtn4r (reticulon 4 receptor)
- sema3d (sema domain, immunoglobulin domain (Ig), short basic domain, secreted, (semaphorin) 3D)
- smn1 (survival of motor neuron 1, telomeric)
- ssbp3a (single stranded DNA binding protein 3a)
